Gene set: epor
Species: Homo sapiens
Database: Harmonizome dataset GeneRIF Biological Term Annotations
Description: erythropoietin receptor. This gene encodes the erythropoietin receptor which is a member of the cytokine receptor family. Upon erythropoietin binding, this receptor activates Jak2 tyrosine kinase which activates different intracellular pathways including: Ras/MAP kinase, phosphatidylinositol 3-kinase and STAT transcription factors. The stimulated erythropoietin receptor appears to have a role in erythroid cell survival. Defects in the erythropoietin receptor may produce erythroleukemia and familial erythrocytosis. Dysregulation of this gene may affect the growth of certain tumors. Alternate splicing results in multiple transcript variants.[provided by RefSeq, May 2010] (NCBI Entrez Gene Database, 2057)
Set type: biological term
Association: gene-biological term associations from literature-supported statements describing functions of genes
Measurement: association by literature curation

Genes (22):
- HSPA4 (heat shock protein family A (Hsp70) member 4)
- MECOM (MDS1 and EVI1 complex locus)
- SOCS3 (suppressor of cytokine signaling 3)
- KITLG (KIT ligand)
- CALM1 (calmodulin 1)
- STAT3 (signal transducer and activator of transcription 3)
- IGH (immunoglobulin heavy locus)
- WT1 (WT1 transcription factor)
- LYN (LYN proto-oncogene, Src family tyrosine kinase)
- HLA-G (major histocompatibility complex, class I, G)
- EPHB4 (EPH receptor B4)
- JAK2 (Janus kinase 2)
- EPO (erythropoietin)
- RUNX1 (RUNX family transcription factor 1)
- CSF2RB (colony stimulating factor 2 receptor subunit beta)
- ESR1 (estrogen receptor 1)
- GPER1 (G protein-coupled estrogen receptor 1)
- EPOR (erythropoietin receptor)
- MPL (MPL proto-oncogene, thrombopoietin receptor)
- ETV6 (ETS variant transcription factor 6)
- HIF1A (hypoxia inducible factor 1 subunit alpha)
- TAL1 (TAL bHLH transcription factor 1, erythroid differentiation factor)
